# ChIP_ASH2L_23239880

Organism: Homo sapiens
Source: Harmonizome dataset ESCAPE Omics Signatures of Genes and Proteins for Stem Cells
Set type: PubMedID
Association: gene-PubMedID associations by PubMedID of publication reporting gene signature
Measurement: association by data aggregation

Genes (2166):
FKBP1A BTG1 DGUOK ECHS1 FBXO30 HS6ST1 EEF1B2 MIR181C DDX3X DCP1A CSRNP1 DCTD MMP14 PSMA3 BMF RACK1 MIEF1 AGO2 MAPKAPK5 PHOSPHO1 MATN3 MRPL48 CLEC16A EMC4 CD68
GRIK4 ARMC8 MED13L DAG1 CAPNS1 CERS6 BTG3 GJB4 PBXIP1 FER PPP1R37 MRPL38 CLIC4 PYGO2 CAMK1D CATSPER3 KANK2 KIRREL1 PKD2 FNDC11 KNL1 AIMP2 CD38 DUSP11 ARF3
HHEX ZNG1A OTUB2 BORCS6 ACP2 MAP3K9 ARB2A CCDC86 HMG20A NOL7 EZH1 BAIAP2 GOLGA4 ORC2 MCTP2 POC5 PGAP1 CNPY1 COL6A4P1 CCNI MANBAL RBM28 TRMT9B CAVIN4 GRB7
LIG3 ATP10A COX18 LRRC27 ATP1A1 RBPJ MINPP1 CHMP7 AKR1D1 NMNAT3 GRK2 PIGV FANCG PTK2B MARS1 POLR2M KIF9 GLRX CDKN2AIP LRR1 CREB3L2 ARID5B BTF3L4 DUSP14 COQ2
CCNL1 CCND1 PSMC4 MANEA NPR1 CTNNBL1 LMBR1L KLF9 KXD1 CCDC25 C18ORF21 RAB3GAP2 PIH1D2 FGGY MTHFR HEATR5A PAK1IP1 NET1 MTDH ANAPC1 GPN1 CD180 VPS26C LIPH MMRN2
GINS1 IZUMO1R C14orf39 MAPT MIR365B IMMP1L CALM2 CSE1L EPAS1 ITM2B CDO1 DNASE1L3 NANOG PRICKLE2 C18orf54 BBC3 CA13 CELSR3 DHCR7 NRDC PMS1 DPH3 CHORDC1 PUM3 LRRC1
PSMB6 ATP10D JAM3 FDXR PSMD6 CHD1 ERCC6L PLEKHD1 PCDHB1 GART NOPCHAP1 LIMCH1 NUDC FOXF2 MLH3 ATL2 MAP3K7 SPMAP1 MYB HTATSF1 FARSB RAPGEFL1 PRSS8 FUT9 MEN1
MOK IGSF3 GSK3B PPP6C FOXN3 NINJ2 CCDC174 IL15 RASA1 NOP53 MLEC DZIP1L PDXDC1 MRPS33 CMPK1 ATF6 ERH MALSU1 PRICKLE3 CLDN11 RBM17 MRPL33 PDLIM1 KDM5B FBXO15
OCLN FAM50B DEPDC7 BTBD19 ASB4 CD47 ADAMTS14 ABHD2 MMS22L GLRX2 PYROXD1 NABP1 ABRAXAS2 ATP9A MRPS22 CBX2 MATCAP2 HADH NCOA4 PDS5A HPS3 ETV5 MTA3 CARM1 MIR148A
MEIS2 ATP6V0A1 PHRF1 MRPL42 HOXB13 GTF2F2 AGGF1 PAQR3 C10orf53 NR5A2 GLB1L EXOG DUOXA1 PIP5K1A PPP1R21 GPR180 INHA EPHB2 IFNA13 NUCB2 MAK16 RBP1 LAMC2 APOE LEF1
C11orf96 LHPP MPPED2 PNN GAP43 CNIH1 POLI ADAR HEXIM1 PRPS1 CTF1 ERLIN1 PLPP3 CRLF3 LMBRD1 CACUL1 ABLIM1 YJU2 CENPS DDX39B PREP HS3ST3B1 ARL15 NUAK2 COX6A1
PSMB3 DHRS7 NUSAP1 CYP7B1 DOK5 IDI1 LNX2 H2BC8 ARL5B NUBP1 ENC1 KANK4 ARHGAP11A ATMIN COX7A2L IRF2BPL ATAD1 CHCHD1 CAPZA1 DDX55 ARID1B PIAS1 IL17RD FERMT2 ABHD10
CTLA4 ITPRIPL1 MACF1 MRPL19 ARMC10 ARL4D C19orf81 PTPN12 ADGRE5 HUNK LRP5 CHD1L EDC4 IFNAR2 MZT2B PLEKHF2 ENO1 CABIN1 PRDM9 DPY19L1 POU5F1 GAS5 COQ5 PARS2 ACACA
AKAP7 GLYCTK LRP10 CCDC167 CADM1 QARS CACHD1 COPS8 MYLIP KLHDC10 OTUD7B FARP2 HSDL2 KLF6 CTR9 ATG4D MED25 CITED1 CCDC77 PTPMT1 KCNJ2 PRPF38A NPTX1 ACTR5 PPID
PHF21B KCNJ6 RAI1 PPTC7 FSTL4 MTUS1 KIF13A LRRC49 ATF4 BYSL PIK3R4 ME2 ISM1 HTATIP2 ISL1 CDS1 LZTFL1 RAB4A NSUN3 DRC1 CALM1 NOL11 EPHA3 FNTB PLEKHA2
PIK3C3 KIF20B GNPDA1 KCTD3 INO80 COMMD10 DHX40 BAMBI BMP4 CCDC88C GFPT2 ATG5 BPGM MAX CIAO2A CCDC85A LIPC INSYN2B BIVM PTEN KLHL27 SPMIP5 CMKLR1 IRF2BP2 ADAMTSL1
HINT3 GZF1 DNAH6 BNIP2 GORAB GGTA1P DDX1 AURKB CCDC136 CALCA MAFF DMAC2 PLPBP PRKD3 GCSH EIF5A NEK4 CYB5B FUBP3 GINS3 PDZD4 NIP7 MNAT1 MDH1 RBM4
JAM2 DDX18 KATNAL1 ERBIN LAMA5 LPAR1 MAGOHB MAPKAPK2 FNBP1 TAFA4 PFDN6 BRWD1 PRDM1 CD300A CCDC89 PNPO OAZ2 ITPK1 MIR199B NFATC4 FAM174B LY75 ARSK ILDR1 NOP58
DPEP2 COL14A1 CCAR2 NOL10 PGD TASOR LBX1 IGHMBP2 EIF3B NDUFC2 BNC2 C14orf119 FBXO47 MPI BRSK1 EIF4B APPL2 GRAMD1B RAB3IP RAB11A MRPS9 IPO11 MFN2 MARCKS BET1
LGALS9 NAP1L4 ISY1 LETM2 CSNK1G1 RASSF3 CDKN3 EBNA1BP2 KLRB1 OSGIN2 GIT1 EIF2B3 MIR760 CSTF2T FADS1 IFIT2 RABGAP1 PGRMC2 LIFR MCC GPHN MATCAP1 PINX1 PIK3CD RAB19
PFDN1 ARHGEF2 CR1L HMGXB3 FAM3D EPM2AIP1 MIRLET7I ALDOA IRAK1 DYNC1I2 MTF2 NHP2 COG2 GFRA1 MAML1 DCP1B GRPEL2 ARHGEF3 CFAP44 PTPN18 ADAM12 LAS1L LMO2 KANK1 KIAA1143
EIF2B2 HIGD2A EPHB3 PRKCD DIPK2A LRRC8D PAIP2B THAP12 PRPF18 ATF2 CHPT1 NIBAN2 BLCAP LARS2 APOD MLLT10 LMTK2 PDHB POMP COXFA4 PPP2R2D JARID2 EPPIN GMFB PURA
ADISSP NFAT5 REEP4 NDUFB4 APOL6 NRXN2 CIRSR PSMF1 BUD31 NKAIN4 MPV17L LRRC34 CCDC66 LRP12 KDM8 MED23 MIR99B PHAF1 PDK3 PYGO1 ANGEL1 POM121L2 FAM81A MOBP ARID4A
B3GNT6 DNAJC19 PRMT1 ALPL KLHL25 FZD8 PSME1 PISD KHDC3L EMC2 MAP3K8 LIF JMJD7 METTL21A GOSR2 NDUFB11 DUSP19 CLBA1 MOB4 MIB2 MIR15A NFKBIL1 LDHB PTP4A2 ATP2B4
C5orf34 H2AB1 F11 OAT GMPPB BCKDK BTN1A1 PANX1 BARD1 KIF11 KSR1 MED18 IL22RA1 ABTB3 GSTT2 POP7 NIPA1 CENPE KCNH2 PES1 HEXD BUB1 HSPA1B FGR HIKESHI
LMNA DLEU2 PSMA1 NR2C1 AKR1E2 LAYN CCDC198 LASP1 CASD1 RAD54L RAB39A PLTP FLT1 PDGFRL POLD3 MRTO4 DMTN GUK1 NACC2 CFAP97 FANCA COPE CENPW LRRTM3 INTU
PDGFC ATP5MG NAA10 ARHGAP27 ELMO1 PLA1A AOPEP CHMP6 AMACR IER3IP1 MIR582 EGR1 PHB2 BCAM NICN1 CCT5 FBXL19 TEDC2 CENPH DNAAF6 ETL4 KCTD12 MKRN3 MBIP FKBP3
DDC HYCC2 NDUFV1 POP1 CNKSR3 PARP14 METTL15 CCPG1 DMRT1 PPM1F DRG2 DPPA2 CLDN3 KIZ E2F7 PRKCZ NUP153 PCGF1 NR2C2 HLTF LTV1 ODR4 GADD45B C4orf51 EYA1
MAP1A DGKA PTPRJ HESX1 PRKRIP1 ACCS DPPA5 MRPS30 NELFA LAMC1 ADPRH EFNB2 ATL1 CGGBP1 EIF2AK1 MMP25 FLNA KRTCAP2 PKNOX2 ARHGEF7 KBTBD6 PLEKHG5 ABCD1 PDCL3 MTAP
TCIM NUAK1 CPEB3 DENND2C MAP7D1 PHC1 ENTREP2 COPS4 FOXN4 EGLN3 ARHGAP17 DERL1 LGALS8 FBXO24 CLNS1A METTL13 PPP1R15B PRKCI ITPR2 PSME4 DST NARS1 CFAP418 TRIR NOP10
KLF2 ASCC3 ITGB3 CLTB PAPOLA IL12A ARL2BP PEF1 FRMD4B DLST IFT46 FAM120B ETNK1 AQR MRPL14 MYO1E PPP1R7 CD96 MS4A10 CABP1 BMAL1 FZD7 GADD45G ODAPH ENAH
BIN3 COG6 RCCD1 LZTS1 GTF3A EIF1AY DERL3 DPP4 MEIS1 PRDX6 EDNRB KLF12 GPT2 ARHGAP42 ACTR6 ABL2 CALHM1 LRBA MED17 CMTM5 CHD7 GNB2 KDM5A OSTC KIF22
PLPP1 INSM1 API5 KLHL11 ARHGAP32 GADD45A NPTXR F3 EIF4E HSPA4 ATF7IP2 CC2D1B APOL2 EXOSC2 C19orf12 DLGAP4 BCOR CXCL17 NPL RABGAP1L CYP4F3 RBBP8 RASL11B IDO1 MYL12B
R3HCC1 ASL KIF13B GPR37L1 GCLC CYB5D2 OR5V1 FAM76A CFL1 GOT1 ANKRD33 HAND1 NAA30 ATP6V0E1 PRR14 MCL1 FETUB DHH MANBA NEDD9 ANKRD35 IFITM1 MGAT3 FLNC MORF4L1
PROSER2 PDE6A EXOSC4 GTF2F1 GPN2 FIGNL1 IFNA4 PIPOX PTPRK AKAP12 MED6 MLF2 PARD6B ADNP PUS3 VMA22 INHBB CLK4 HNRNPAB CFLAR KLF3 KAZN GPR19 GCNT1 LEPROTL1
AIFM1 GPRC5A CNEP1R1 METTL2A ENDOV HRC FBXW9 POLN ACTN1 AGPS ANKRD36 PSMB7 NUP205 PRKAA1 GLE1 CPNE5 OTX2-AS1 ATG16L1 EPB41L4A PPP2R5A LMAN2 HGSNAT LARS1 DHX15 MICU3
NGF GNG2 INSM2 ENOPH1 ENOX2 GPIHBP1 MTCL1 CCNT1 DENND10 ETF1 RBBP5 CSRNP3 MAP4K3 MALAT1 GFM1 MCTS2 ERP27 HEMK2 GFM2 HELB LARP1B PLCD3 PLRG1 RASSF10 NUP85
CEP120 RB1CC1 PRKAB1 F2RL1 DNTTIP2 INPP5A DLGAP3 PRMT8 AARD CSRP2 CREB3L1 AP3M2 CREBL2 IFITM3 CDC23 ATP5PO BCAS1 JPH4 CDC14B FCHO2 IMMT CXorf38 ARHGAP5 NME5 CASZ1
IQGAP2 PAFAH1B3 POLM GBX2 DAP3 IST1 AARSD1 NOSIP CTNNB1 DOCK5 CMTR1 KMT2E FCF1 CPNE9 CDYL2 OTX2 C18orf32 FMNL2 POMC EIF4E3 CHODL HYAL2 MINDY3 COQ3 CLDN14
ANKRD55 CEND1 RBPMS ATG101 GOLGA3 CLSPN FAM156A PLEKHG3 FOXRED1 PPT2 GNAS LSM5 ADAM23 GRHL3 FDX1 RASGRP2 ABCD4 CLTA IFNGR1 OXGR1 MPHOSPH8 GNAI2 METTL16 INIP RBM22
PARPBP FAM149B1 DOCK9 PSMC5 ACER2 AARS2 DEPDC1B DNAJC24 PIRT RIGI MIER3 HAP1 AUNIP GSS NUP35 FTSJ1 ADAT3 MCMBP DLL3 PLCG2 CDK12 AKR1B1 PGM1 RBMS2 SAMTOR
MTMR10 ATG12 PSMC1 POLR3GL LRRC9 HARS1 C16orf78 HSPB8 KLHDC9 ARSG IL6ST CAST ACSF3 PPM1H PVT1 PIN4 CAPG NT5C3A COX10 SLC71A2 OMP IMPA1 BNIP1 ADK PPWD1
RCN1 C8orf76 EXOC6B MAPK1 FADS6 PTGDR NAA25 RC3H1 DYRK1A NYX IGFBP2 DPH1 FBXO6 DRD3 H3-3A DPYSL3 CTTNBP2NL CHRNA9 PYCARD PTPN14 CDK3 GABPB1 IGBP1 KIFBP PLXND1
GAN HSPA13 DLG1 LCP2 PPP1R14B EED ERRFI1 DYSF POT1 RBM43 RALGAPB PCDHGA2 LUC7L FAM114A2 HEXB FDXACB1 OSR2 CFAP119 MRPS15 CYP4F8 MTA1 BRPF1 MTX2 NUP43 BTD
PRSS54 BLOC1S6 RAB21 NOL4 PHETA1 CIDEA MIR23B NSL1 FOXD3 FAM8A1 BICD2 AP3S2 DHX16 DECR2 LRCH1 MGA GRSF1 HSPA8 MAMDC2 CCNG2 GEMIN6 GALK2 ATP2A2 PGPEP1 CCDC33
FBXW2 PALM2AKAP2 BCAS2 GSTA4 TEX44 COMMD2 PAK1 ECHDC1 EIF3H ABCB4 CRH POP5 ETFA PAGR1 PHF11 DHX33 CDC37 NOSTRIN HDHD5 CIROZ ETS2 MIR302B NPEPPS CDC42BPB CDR2
HOMER1 CAPZB CTCF RAN ARF6 DZANK1 ERGIC1 MEX3B LRPPRC CECR2 MOS GRHL2 IKBKG MRPS14 PLAA MREG OR4D11 LGR4 AKIP1 MTMR9 REEP3 HLA-A RAD51AP1 CYFIP1 ELP1
NSUN7 HIBADH ARFRP1 CARHSP1 PDLIM5 CIZ1 C5orf52 AURKAIP1 LRTOMT ACBD5 CUEDC1 MRPL27 ILRUN RANBP10 AAAS FUCA2 HSD17B10 ARHGEF12 KIFC3 BORCS7 BMS1 NR4A2 GALNT10 C17orf100 BCAR1
RANBP9 RAB12 ATP6V1F NKAPL MRE11 NHLRC3 MTA2 CASQ2 RELA CCDC85C NFIB CD2BP2 EMC7 AP3B1 FEZ1 DCTN6 CCT4 POLB ANAPC13 HADHA AIP ELF2 AHDC1 CORO7 PMP22
HSPA4L GBX1 DICER1 MIR1-2 MRPL37 GALNT2 IAH1 VPS35L DAPK1 CHMP4B FIG4 PLCB4 EVA1C C1orf146 FNDC3B MELK RBM26 RAPGEF1 EFEMP2 LURAP1 DRC8 E2F8 DPAGT1 C1orf216 PGAP2
C17orf67 PSMD2 SAXO6 NSFL1C ADGRL2 PARP1 ASAH2 CCNE1 BRF2 PPM1A BBS12 GATC NOTCH2 CHMP4C MAP3K6 G2E3 KDM7A PRR5 PPP2R3C PTPN13 ERCC6 RBM20 DYNLL2 ARMC1 OSBPL9
FZD2 ATRIP ELMOD2 CCP110 ARHGAP18 ATG7 TENT5C NDUFAF1 LRRC57 KRCC1 CLMB CFTR MIR129-1 LPO GLT8D1 ITPRID1 ARHGAP23 EEF1A1 DARS1 NDUFA12 IQCK KIT EBF1 DSN1 NIPSNAP1
PLAGL1 EMB PIK3R1 CDIPT AKIRIN2 ENPP3 MYOF IPO5 IREB2 MTFR2 CMTM6 MIR210 GPX8 ABCD3 CDK11B DAB2IP EYA3 PSMG4 KLHDC8A H2AZ2 NEK3 FAN1 C1QL2 NAPEPLD LY86
KIF21B CLOCK CRNKL1 FAF1 PLEKHS1 GUCY2EP NOM1 HELLS PCK1 ATXN7L1 IER5L DSCAML1 EXOSC3 IPO7 GOLGA7B CCR4 PRR12 AGK ING3 DENND4B MED16 CSPP1 ATR PDE4DIP NFKBIA
PSRC1 RBMX2 ATP11B PSMA6 KCNJ8 SHLD1 KLHL20 IRAG1 PGM3 NFE2L2 ITPKC AFTPH PRSS22 LMO7 TMEM266 CXADR SINHCAF DNM2 MINDY2 RABL2A DPH6 CCNA1 NAA35 ADAP1 CARS2
LMNB1 CRCP GJB1 LRRN3 GAS6 PAN2 PKD2L2 DAPL1 ARL6IP5 NUP42 EIF6 IPPK ADH5 PRTG CLMP GJC1 PLK4 EFCAB14 PEMT PXYLP1 MIGA2 RC3H2 ESYT2 HSD17B11 DUSP6
MRPL58 NUBPL POPDC2 RBM39 KITLG CA4 ADGRA3 LAPTM4A DAGLB RBM3 IL1B MRPL44 GLP1R MGMT FLNB AKR1A1 CSPG5 CRYZ CD14 JAG1 PDE8A FGFR1 EIF1AX ELOF1 POLR2E
MYCN DPM2 DDB1 KATNA1 LSG1 PHOSPHO2 ALG10B NFYC LARGE1 MIEF2 PIGN PNO1 G3BP2 PEX13 ATOH1 DCAF12 HMCN1 GOLGB1 EIF2S3 LYPLA2 SPACA9 MTPAP LMCD1 LARP1 RANBP6
IDH2 CEP135 NDC80 INVS ATF7 PTCH1 PODXL LDLRAD3 MAVS DAW1 KCNQ3 HCK FTO COMMD1 DDX10 DHRS7B LIMS1 ANAPC7 INO80D FBXO38 PIM1 NAAA LSM6 NMT1 HERC1
COX7A2 IFTAP GDE1 ETV6 ADRB3 EEF1AKMT2 DIAPH1 ALG14 FKBP14 MPZL3 CBLL1 MIR218-2 CDIP1 RANGRF ANAPC16 OSM GABPB2 CDKL4 PSD4 MOG APBB2 PHLDA1 LPAR6 CDK2 HINFP
MYL1 ID4 COX7B LCK ANKRD40 FIRRM FAM193A FOXP4 DNMBP DIMT1 CDT1 DENND3 KLF13 PTK7 PBDC1 FASTKD2 HSD17B12 NTMT1 DAP NUDT12 ALDH1B1 KLHL8 NDUFA9 EPB41L2 LAMTOR4
ATF7IP CTIF PKP4 DNAJC7 NCAPG RD3 ZSWIM9 PLA2G10 PIAS3 CLUH PSTPIP1 H4C11 CPPED1 GOSR1 CYB561D2 MSANTD3 GJA4 MYO18B MICAL1 NUP54 MSH3 MME GTPBP4 DIPK1B HACD1
A4GALT NFATC3 GEMIN4 CYP2S1 BRCA2 GPRC5C NEK11 MED24 PRORSD1P DLC1 POU3F1 CWC22 PDCD5 C1orf74 PITPNC1 GCLM PRPF40A MRPL13 DLAT CTNND1 CDYL ABCB8 CPSF1 GPATCH1 PSMD3
CABP4 RTRAF BTBD9 ARL5C NGDN GLIS3 METTL3 MTHFD2 IFITM2 CCS RARS2 SLC66A2 PIK3CB NFE2L3 MTIF3 PCLAF NPEPL1 FBXO22 IKZF5 RMP64 CBX4 ATXN7L3B MCCC1 EPHA4 LARP4
PHF2 MSRB2 C9orf50 NUFIP1 KCNN2 RAB3IL1 FAM199X CIMIP6 CCDC150 NDUFB6 EN2 AP3B2 CYRIA FRY FKTN PQBP1 KDM3A PHTF1 ABCC10 POLE3 NXT1 CLYBL MAP4K1 FOXN2 GSTZ1
C2orf42 SLC60A2 ARMCX1 CHD9 MLX AGPAT2 C8orf33 PLEKHA5 CDIN1 EVA1B ESR2 CDC42EP3 MIR23A ELAVL2 NOL12 RBX1 AP4E1 CYRIB CWC27 ARMC3 OIT3 MIR205 CHST3 PHPT1 PRDM2
METTL1 DPY30 LTO1 COG5 BAG4 GJA1 MATN2 CRLS1 CDK5RAP3 CEBPD NELFCD DDX28 ADRB1 DUSP4 MRPL24 PPIP5K2 RBMXL2 FBXO8 IDH3B NRP2 NDC1 ASAP2 ACTN4 MAN2C1 MAT2B
DNAJC6 GPX5 MAML2 CDC7 PTN EFCAB7 KIF18B NSD1 CHMP2B NCAPD3 HEG1 CNDP2 GCDH HEATR1 BATF HUS1 HSP90AB1 FBXO36 HSD17B4 RAD17 AP3M1 ADGRL1 NTRK2 KLF5 POU4F2
CIAO2B GCM2 NDUFS4 NDUFB7 LIN28B P4HA1 NF2 COA4 KAT8 BMPR2 ABRACL OTX1 RANGAP1 MRPL35 PPP1R11 LBR ADAMTS10 HARBI1 CYB5A PLEKHM3 LRIG1 ECT2 GRAMD2B FLCN CRYGN
MTG1 BTF3 FBXO3 NDUFA5 IFT122 MSX2 FBXO46 NEK5 KAT2A PKDCC DBNL INTS4 HOXA1 MIR183 FASN FGL2 KAT7 ITGB5 CDH13 HIF3A C11orf91 FLVCR2 ADGRA2 GJB3 AHCY
PLXNB3 CDCA5 HEATR6 DHX30 EPHA2 DNAJC3 PIK3C2B FBXO25 ADCK2 RBM8A POLR2J LAX1 BCL2L11 HAX1 KCTD4 PCDHGA1 GFOD1 EHD3 POLR2D QSOX1 RBL1 FZD10 KRAS MSANTD4 BCL2L1
MZF1 RAP1B BNIP5 ASNS FOXH1 ARAP3 CBX5 ERBB3 EPHX2 CEP57L1 BLNK ERCC3 RAPGEF2 OLFML2A MEG3 EPCAM EN1 CEP83 ATP5PD EAF1 EIF1AD LLGL1 DDX31 P4HA3 KPNB1
MDGA1 PSMD1 PTS HDGF MPZL1 IDNK MACROH2A1 RANBP17 MANSC1 GPR35 MSRA CDK20 PSMA2 HOPX AMOTL2 PEX14 PDE6D DHX9 NXPH1 LATS2 NDUFA2 MMACHC MAP4K4 ARF4 OSTF1
COQ8B LRRN2 HOXB1 FAM32A LPAR5 CTDSPL KLC2 PAWR ASNSD1 KTI12 MAGOH RBM45 HNRNPA0 QKI ARL4C CACNA1A IGF2BP1 ATAD5 PRDM14 PADI2 PM20D1 NIPSNAP3B RAD9B ANKRD34A PAK3
PCDH1 NPRL3 LUZP1 LEKR1 GNL3 ALKBH3 MORN1 MPP7 FBXL21P CHEK2 LAMTOR5 HIPK3 MOB1A PPP2R5C ENTREP1 COX14 PLCL2 EHHADH MFAP1 MED8 AJAP1 ARHGAP44 ASAP3 DDX24 HABP4
FANCL FGFBP3 NHSL1 MTF1 BCHE PIGB PCNX2 ELAVL4 ACKR1 ADSL IQGAP1 FGFBP1 C9orf152 CREG2 PIF1 ARL13B FRS3 HSPB1 MEOX1 MAD2L2 CXXC5 PBK BEND3 KAT6A HIPK1
CDCA7 EIF5B CX3CL1 GTF2E2 CDK6 CCDC28A ACTR1B DACT1 KLHL12 DCLK2 LRMDA C11orf71 ENOX1 PTGFRN EIF4E2 PSMC3 CEP162 RBM25 MIR9-1 CRADD NEMF DDX52 AGO3 MLLT6 ETV4
EHD4 MEP1B CRB2 INSYN1 PDE12 ALKBH1 MIDEAS MIA2 NUP210L PIGM CENPA GDI2 DNAJB9 PRKAG1 GAD1 GOLPH3L KIAA0586 PSMG3 C8orf48 CCDC146 KPNA2 GRIN2A IGSF9B CALU METTL18
CDC5L DVL3 NEUROD1 MAIP1 ETV3 ARL6 LYSMD2 GOLM1 CAMTA2 ATP5MF GPC4 CASK RELL1 DUS3L NUDT5 HSD3B7 PLA2G7 GSX1 DTWD1 EDN1 DSP LY6G6E IDUA NELFB PHYHIPL
BUD13 MED4 C2orf81 MSH6 PGAP3 INTS8 IER2 LRRC2 ANGEL2 ATP1B1 RAB3GAP1 ATG14 MDN1 RAB2B IFFO1 ATP1B3 MRPS23 RB1 DDHD2 GCNT2 PLEKHG1 NTNG2 APOBEC3B DIDO1 CCDC6
CLIP1 HCFC1R1 ACSL1 MTPN CCM2 CCDC171 MRRF CCDC158 RASSF6 FRYL NSUN2 HMGA2 NDFIP1 CDC42EP4 RCOR1 CERS3 PRADC1 NCBP3 CDK13 C1orf52 PON1 ACSF2 OSBPL1A CENATAC LANCL1
NTF3 CSRP1 LZTR1 MRPL57 FHOD3 METTL14 VCF1 CEP112 NUF2 PCM1 ALDH1L1 PPP1R9A LDB1 HECTD1 ARHGEF40 GRIPAP1 DEF8 PAX2 CFAP263 CEP15 MRPL55 DDX20 NFU1 MAGEE2 PPOX
NAMPT EIF3D NVL GDAP1 INTS1 GRWD1 ADCY3 CCDC57 EIF3G GGNBP1 FAM162A CYP46A1 PLAC8 ABL1 ABI3 CDH6 DYNLRB1 NYNRIN CD55 DCUN1D3 OXSR1 INPP5K MIR190A CRYL1 MCPH1
AMPD3 BORCS5 FAM110B OTUD4 MAP3K14 COMMD6 AAR2 F2RL2 COX6C RESF1 ATP9B OLFML3 APLF CHCHD2 CPSF2 EDNRA JDP2 NMRAL1 AP1M1 EEA1 PRP4K CFAP298 MIR130A AIMP1 MTHFD1L
CCDC124 FAH HEBP2 C16orf95 ATP5F1A ARL1 VPS50 MCRS1 CRNN LGALS12 HDDC2 HK1 PGM2L1 MRPL46 CAMKMT FAIM KDM6A ITGB1 ASCC2 MAP2K6 DMAP1 BACH2 CD86 CENPI ARPC3
CDK7 NOXO1 HPN GTPBP8 INAVA LEPROT C9orf72 MPLKIP GTF2A1L GALNT7 PARP4 NUP107 OGT KIF2C EXO1 ADIPOQ MISO1 MRPL20 CENPV DSTN A3GALT2 COL18A1 MAP1B PLXNB2 CSTPP1
DEDD EIF3A GSX2 MRPL15 DCPS NKX2-8 N4BP1 ARPC2 GTF3C2 INMT MCU NR2C2AP ITCH DCT PRKDC PTPN21

Study: PMID:23239880
